# Proteins Involved in Pancreatic Cancer

Organism: Homo sapiens
Source: Enrichr library Elsevier Pathway Collection
Set type: genes taking part in a curated pathway
Resource: http://www.transgene.ru/disease-pathways/

Genes (94):
- ACVR1B (activin A receptor type 1B)
- AKT1 (AKT serine/threonine kinase 1)
- ARID1A (AT-rich interaction domain 1A)
- ATM (ATM serine/threonine kinase)
- ATRX (ATRX chromatin remodeler)
- AXIN1 (axin 1)
- BAX (BCL2 associated X, apoptosis regulator)
- BCL2 (BCL2 apoptosis regulator)
- BCL2L1 (BCL2 like 1)
- BRAF (B-Raf proto-oncogene, serine/threonine kinase)
- BRCA1 (BRCA1 DNA repair associated)
- BRCA2 (BRCA2 DNA repair associated)
- CASP3 (caspase 3)
- CAV1 (caveolin 1)
- CCN5 (cellular communication network factor 5)
- CCND1 (cyclin D1)
- CDH1 (cadherin 1)
- CDH2 (cadherin 2)
- CDKN1A (cyclin dependent kinase inhibitor 1A)
- CDKN1B (cyclin dependent kinase inhibitor 1B)
- CDKN2A (cyclin dependent kinase inhibitor 2A)
- CFTR (CF transmembrane conductance regulator)
- CHEK1 (checkpoint kinase 1)
- CTNNB1 (catenin beta 1)
- CXCL8 (C-X-C motif chemokine ligand 8)
- DAXX (death domain associated protein)
- EGF (epidermal growth factor)
- EGFR (epidermal growth factor receptor)
- ERBB2 (erb-b2 receptor tyrosine kinase 2)
- ERBB3 (erb-b2 receptor tyrosine kinase 3)
- FAS (Fas cell surface death receptor)
- FGF2 (fibroblast growth factor 2)
- FGF5 (fibroblast growth factor 5)
- FLT1 (fms related receptor tyrosine kinase 1)
- FN1 (fibronectin 1)
- GATA3 (GATA binding protein 3)
- GATA6 (GATA binding protein 6)
- GSK3B (glycogen synthase kinase 3 beta)
- HGF (hepatocyte growth factor)
- HIF1A (hypoxia inducible factor 1 subunit alpha)
- HSPA1A (heat shock protein family A (Hsp70) member 1A)
- ICAM1 (intercellular adhesion molecule 1)
- IFNG (interferon gamma)
- IGF1 (insulin like growth factor 1)
- IGF1R (insulin like growth factor 1 receptor)
- IGF2 (insulin like growth factor 2)
- IL13 (interleukin 13)
- IL1B (interleukin 1 beta)
- IL2 (interleukin 2)
- INS (insulin)
- KDR (kinase insert domain receptor)
- KLF4 (KLF transcription factor 4)
- KRAS (KRas proto-oncogene, GTPase)
- MAP2K4 (mitogen-activated protein kinase kinase 4)
- MAPK1 (mitogen-activated protein kinase 1)
- MAPK3 (mitogen-activated protein kinase 3)
- MDM2 (MDM2 proto-oncogene)
- MET (MET proto-oncogene, receptor tyrosine kinase)
- MLH1 (mutL homolog 1)
- MMP14 (matrix metallopeptidase 14)
- MMP2 (matrix metallopeptidase 2)
- MMP26 (matrix metallopeptidase 26)
- MMP7 (matrix metallopeptidase 7)
- MMP9 (matrix metallopeptidase 9)
- MUC1 (mucin 1, cell surface associated)
- MUC4 (mucin 4, cell surface associated)
- MYC (MYC proto-oncogene, bHLH transcription factor)
- NOS2 (nitric oxide synthase 2)
- NOTCH1 (notch receptor 1)
- NOTCH3 (notch receptor 3)
- PALLD (palladin, cytoskeletal associated protein)
- PARP1 (poly(ADP-ribose) polymerase 1)
- PDX1 (pancreatic and duodenal homeobox 1)
- PNLIP (pancreatic lipase)
- PRSS1 (serine protease 1)
- PTEN (phosphatase and tensin homolog)
- PTK2 (protein tyrosine kinase 2)
- RB1 (RB transcriptional corepressor 1)
- SHH (sonic hedgehog signaling molecule)
- SMAD2 (SMAD family member 2)
- SMAD4 (SMAD family member 4)
- SP1 (Sp1 transcription factor)
- SRC (SRC proto-oncogene, non-receptor tyrosine kinase)
- STAT3 (signal transducer and activator of transcription 3)
- STK11 (serine/threonine kinase 11)
- TGFA (transforming growth factor alpha)
- TGFB1 (transforming growth factor beta 1)
- TGFBR1 (transforming growth factor beta receptor 1)
- TGFBR2 (transforming growth factor beta receptor 2)
- TNF (tumor necrosis factor)
- TNFSF10 (TNF superfamily member 10)
- TP53 (tumor protein p53)
- TSC2 (TSC complex subunit 2)
- VEGFA (vascular endothelial growth factor A)
